Organism: Homo sapiens
Source: miEAA, miRTarBase mature

microRNAs (4):
- hsa-miR-181a-5p
- hsa-miR-181b-5p
- hsa-miR-181c-5p
- hsa-miR-181d-5p

microRNA set: NMT2
